Organism: Danio rerio
Source: Gene Ontology annotations
Aspect: biological process
Evidence codes: IBA biological aspect of ancestor; IEA electronic annotation

Genes annotated directly (4):
- bcar3 (BCAR3 adaptor protein, NSP family member): involved in, IBA
- ednrab: involved in, IBA
- ednrba: involved in, IEA
- ednrbb: involved in, IEA

GO term: endothelin receptor signaling pathway
A G protein-coupled receptor signaling pathway initiated by endothelin binding to its receptor on the surface of a target cell, and ending with the regulation of a downstream cellular process, e.g. transcription.
Identifier: GO:0086100
Parent terms: is a G protein-coupled receptor signaling pathway
